photoreceptor cell development
Gallus gallus, Gene Ontology annotations

Development of a photoreceptor, a cell that responds to incident electromagnetic radiation, particularly visible light.

Identifier: GO:0042461
Synonyms: photoreceptor morphogenesis
Parent terms: is a neuron development; part of photoreceptor cell differentiation
Child terms with annotated genes: photoreceptor cell morphogenesis (2); photoreceptor cell outer segment organization (3); eye photoreceptor cell development (6)
Aspect: biological process
Evidence codes: IEA electronic annotation

Genes annotated directly (1):
- FAM151BL (family with sequence similarity 151 member B): involved in, IEA

Further genes annotated to more specific terms (10):
A0A8V0YC42, C8orf37, CDHR1, CRB2, DZANK1, PCARE, RORB, SAMD7, TH, THY1
